# familial adenomatous polyposis 1

Organism: Rattus norvegicus
Source: Alliance of Genome Resources disease annotations
Evidence codes: IEA electronic annotation

A familial adenomatous polyposis that is characterized by predisposition to cancer and that has material basis in heterozygous mutation in the APC gene on chromosome 5q22. Affected individuals usually develop hundreds to thousands of adenomatous polyps of the colon and rectum, a small proportion of which will progress to colorectal carcinoma if not surgically treated.

Associated genes (2):
- Apc2 (APC regulator of WNT signaling pathway 2): implicated via orthology, IEA based on Apc (Dme), Apc2 (Dme)
- Apc (APC regulator of WNT signaling pathway): implicated via orthology, IEA based on APC (Hsa), Apc (Dme), Apc2 (Dme)

Identifier: DOID:0080409
Synonyms: adenocarcinoma in adenomatous polyposis coli; FAP1
Parent terms: is a familial adenomatous polyposis; is a autosomal dominant disease
